# CBFA2T3 (CBFA2/RUNX1 partner transcriptional co-repressor 3) (part 2 of 4)

Organism: Homo sapiens
Source: GTRD 20.06
Method: at least one ChIP-seq meta-cluster of the factor in the promoter, -1000 to +100 bp from the transcription start site

Bound genes, continued:
ENSG00000169084 ENSG00000169093 ENSG00000170919 ENSG00000171570 ENSG00000175170 ENSG00000175779 ENSG00000176124 ENSG00000176659 ENSG00000176700 ENSG00000176752 ENSG00000176912 ENSG00000176933 ENSG00000178882 ENSG00000180385 ENSG00000181222 ENSG00000181355 ENSG00000182621 ENSG00000182722 ENSG00000182814 ENSG00000185168 ENSG00000186047 ENSG00000186184 ENSG00000186301 ENSG00000186543 ENSG00000186854
ENSG00000188185 ENSG00000188223 ENSG00000188850 ENSG00000196295 ENSG00000196605 ENSG00000196826 ENSG00000197099 ENSG00000197912 ENSG00000197943 ENSG00000198106 ENSG00000198948 ENSG00000200084 ENSG00000200895 ENSG00000201533 ENSG00000201628 ENSG00000202344 ENSG00000202360 ENSG00000203321 ENSG00000203441 ENSG00000203546 ENSG00000203709 ENSG00000203761 ENSG00000203804 ENSG00000204003 ENSG00000204060
ENSG00000204365 ENSG00000204529 ENSG00000204685 ENSG00000204709 ENSG00000204872 ENSG00000204904 ENSG00000205312 ENSG00000205622 ENSG00000206145 ENSG00000207922 ENSG00000212127 ENSG00000212572 ENSG00000213016 ENSG00000213060 ENSG00000213160 ENSG00000213172 ENSG00000213560 ENSG00000213620 ENSG00000213711 ENSG00000213740 ENSG00000213882 ENSG00000213904 ENSG00000214145 ENSG00000214264 ENSG00000214347
ENSG00000214439 ENSG00000214759 ENSG00000214821 ENSG00000214826 ENSG00000214900 ENSG00000215067 ENSG00000215154 ENSG00000215237 ENSG00000215440 ENSG00000215447 ENSG00000215452 ENSG00000215586 ENSG00000215790 ENSG00000215838 ENSG00000215878 ENSG00000217241 ENSG00000217746 ENSG00000217801 ENSG00000218180 ENSG00000218772 ENSG00000219532 ENSG00000220643 ENSG00000220871 ENSG00000220924 ENSG00000221031
ENSG00000223282 ENSG00000223478 ENSG00000223485 ENSG00000223635 ENSG00000223725 ENSG00000223734 ENSG00000223745 ENSG00000223782 ENSG00000223787 ENSG00000223847 ENSG00000223869 ENSG00000223910 ENSG00000224032 ENSG00000224043 ENSG00000224063 ENSG00000224086 ENSG00000224093 ENSG00000224126 ENSG00000224149 ENSG00000224157 ENSG00000224160 ENSG00000224162 ENSG00000224311 ENSG00000224322 ENSG00000224358
ENSG00000224410 ENSG00000224447 ENSG00000224467 ENSG00000224505 ENSG00000224579 ENSG00000224647 ENSG00000224669 ENSG00000224711 ENSG00000225138 ENSG00000225238 ENSG00000225264 ENSG00000225360 ENSG00000225448 ENSG00000225511 ENSG00000225513 ENSG00000225720 ENSG00000225760 ENSG00000225779 ENSG00000225806 ENSG00000225832 ENSG00000225850 ENSG00000225975 ENSG00000225978 ENSG00000225981 ENSG00000226054
ENSG00000226193 ENSG00000226200 ENSG00000226209 ENSG00000226212 ENSG00000226233 ENSG00000226419 ENSG00000226435 ENSG00000226445 ENSG00000226515 ENSG00000226604 ENSG00000226664 ENSG00000226747 ENSG00000226756 ENSG00000226803 ENSG00000226819 ENSG00000226853 ENSG00000226856 ENSG00000226864 ENSG00000226942 ENSG00000227018 ENSG00000227097 ENSG00000227110 ENSG00000227195 ENSG00000227398 ENSG00000227492
ENSG00000227543 ENSG00000227589 ENSG00000227671 ENSG00000227706 ENSG00000227722 ENSG00000227755 ENSG00000227773 ENSG00000227775 ENSG00000227813 ENSG00000227925 ENSG00000228007 ENSG00000228015 ENSG00000228037 ENSG00000228043 ENSG00000228144 ENSG00000228175 ENSG00000228236 ENSG00000228242 ENSG00000228265 ENSG00000228288 ENSG00000228293 ENSG00000228323 ENSG00000228327 ENSG00000228366 ENSG00000228404
ENSG00000228432 ENSG00000228589 ENSG00000228624 ENSG00000228665 ENSG00000228687 ENSG00000228751 ENSG00000228782 ENSG00000228801 ENSG00000228848 ENSG00000228903 ENSG00000228917 ENSG00000228918 ENSG00000228948 ENSG00000228956 ENSG00000229093 ENSG00000229119 ENSG00000229122 ENSG00000229140 ENSG00000229143 ENSG00000229186 ENSG00000229228 ENSG00000229291 ENSG00000229388 ENSG00000229407 ENSG00000229497
ENSG00000229539 ENSG00000229647 ENSG00000229666 ENSG00000229766 ENSG00000229792 ENSG00000229862 ENSG00000229999 ENSG00000230021 ENSG00000230084 ENSG00000230124 ENSG00000230138 ENSG00000230155 ENSG00000230216 ENSG00000230258 ENSG00000230310 ENSG00000230311 ENSG00000230313 ENSG00000230385 ENSG00000230400 ENSG00000230482 ENSG00000230525 ENSG00000230530 ENSG00000230570 ENSG00000230612 ENSG00000230641
ENSG00000230658 ENSG00000230690 ENSG00000230710 ENSG00000230729 ENSG00000230731 ENSG00000230820 ENSG00000230834 ENSG00000230860 ENSG00000230914 ENSG00000231150 ENSG00000231154 ENSG00000231170 ENSG00000231188 ENSG00000231294 ENSG00000231304 ENSG00000231395 ENSG00000231471 ENSG00000231513 ENSG00000231547 ENSG00000231584 ENSG00000231665 ENSG00000231747 ENSG00000231770 ENSG00000231793 ENSG00000231840
ENSG00000231856 ENSG00000231916 ENSG00000232022 ENSG00000232065 ENSG00000232098 ENSG00000232104 ENSG00000232200 ENSG00000232202 ENSG00000232212 ENSG00000232260 ENSG00000232298 ENSG00000232467 ENSG00000232480 ENSG00000232502 ENSG00000232504 ENSG00000232554 ENSG00000232618 ENSG00000232624 ENSG00000232725 ENSG00000232756 ENSG00000232788 ENSG00000232879 ENSG00000232897 ENSG00000232947 ENSG00000233038
ENSG00000233058 ENSG00000233098 ENSG00000233099 ENSG00000233236 ENSG00000233246 ENSG00000233307 ENSG00000233410 ENSG00000233438 ENSG00000233529 ENSG00000233672 ENSG00000233695 ENSG00000233703 ENSG00000233730 ENSG00000233797 ENSG00000233806 ENSG00000233825 ENSG00000233902 ENSG00000233975 ENSG00000233999 ENSG00000234159 ENSG00000234177 ENSG00000234282 ENSG00000234336 ENSG00000234350 ENSG00000234384
ENSG00000234406 ENSG00000234419 ENSG00000234494 ENSG00000234521 ENSG00000235021 ENSG00000235035 ENSG00000235042 ENSG00000235058 ENSG00000235289 ENSG00000235297 ENSG00000235298 ENSG00000235491 ENSG00000235494 ENSG00000235522 ENSG00000235685 ENSG00000235790 ENSG00000235879 ENSG00000235944 ENSG00000235945 ENSG00000235988 ENSG00000236008 ENSG00000236021 ENSG00000236056 ENSG00000236062 ENSG00000236216
ENSG00000236274 ENSG00000236514 ENSG00000236527 ENSG00000236677 ENSG00000236712 ENSG00000236790 ENSG00000236796 ENSG00000236848 ENSG00000236894 ENSG00000236953 ENSG00000237021 ENSG00000237054 ENSG00000237074 ENSG00000237118 ENSG00000237139 ENSG00000237158 ENSG00000237160 ENSG00000237352 ENSG00000237436 ENSG00000237499 ENSG00000237525 ENSG00000237601 ENSG00000237606 ENSG00000237643 ENSG00000237775
ENSG00000237879 ENSG00000237940 ENSG00000237945 ENSG00000237947 ENSG00000237979 ENSG00000238018 ENSG00000238021 ENSG00000238045 ENSG00000238058 ENSG00000238123 ENSG00000238166 ENSG00000238199 ENSG00000238249 ENSG00000238279 ENSG00000238755 ENSG00000239503 ENSG00000239523 ENSG00000239641 ENSG00000239719 ENSG00000239944 ENSG00000239995 ENSG00000240050 ENSG00000240063 ENSG00000240416 ENSG00000240790
ENSG00000240959 ENSG00000241690 ENSG00000241825 ENSG00000242041 ENSG00000242073 ENSG00000242097 ENSG00000242136 ENSG00000242142 ENSG00000242156 ENSG00000242162 ENSG00000242244 ENSG00000242308 ENSG00000242337 ENSG00000242640 ENSG00000242736 ENSG00000242756 ENSG00000242759 ENSG00000243193 ENSG00000243276 ENSG00000243300 ENSG00000243349 ENSG00000243494 ENSG00000244036 ENSG00000244039 ENSG00000244301
ENSG00000244513 ENSG00000244560 ENSG00000244573 ENSG00000244627 ENSG00000244879 ENSG00000245112 ENSG00000245281 ENSG00000245526 ENSG00000245552 ENSG00000245694 ENSG00000245750 ENSG00000245904 ENSG00000245958 ENSG00000246250 ENSG00000246263 ENSG00000246323 ENSG00000246560 ENSG00000246575 ENSG00000246877 ENSG00000246889 ENSG00000247317 ENSG00000247735 ENSG00000248050 ENSG00000248092 ENSG00000248101
ENSG00000248275 ENSG00000248547 ENSG00000248591 ENSG00000248682 ENSG00000248861 ENSG00000248909 ENSG00000248925 ENSG00000248986 ENSG00000248996 ENSG00000249069 ENSG00000249084 ENSG00000249141 ENSG00000249189 ENSG00000249207 ENSG00000249240 ENSG00000249249 ENSG00000249262 ENSG00000249307 ENSG00000249406 ENSG00000249407 ENSG00000249494 ENSG00000249540 ENSG00000249590 ENSG00000249650 ENSG00000249673
ENSG00000249786 ENSG00000249846 ENSG00000249881 ENSG00000249898 ENSG00000250071 ENSG00000250091 ENSG00000250129 ENSG00000250159 ENSG00000250258 ENSG00000250264 ENSG00000250299 ENSG00000250330 ENSG00000250496 ENSG00000250573 ENSG00000250600 ENSG00000250603 ENSG00000250622 ENSG00000250644 ENSG00000250666 ENSG00000250727 ENSG00000250909 ENSG00000251131 ENSG00000251161 ENSG00000251276 ENSG00000251301
ENSG00000251304 ENSG00000251391 ENSG00000251445 ENSG00000251455 ENSG00000251513 ENSG00000251535 ENSG00000251537 ENSG00000251587 ENSG00000251614 ENSG00000251648 ENSG00000251682 ENSG00000251940 ENSG00000252011 ENSG00000252211 ENSG00000252410 ENSG00000252719 ENSG00000252839 ENSG00000253120 ENSG00000253133 ENSG00000253266 ENSG00000253320 ENSG00000253374 ENSG00000253394 ENSG00000253445 ENSG00000253549
ENSG00000253552 ENSG00000253582 ENSG00000253618 ENSG00000253620 ENSG00000253633 ENSG00000253669 ENSG00000253683 ENSG00000253691 ENSG00000253695 ENSG00000253720 ENSG00000253721 ENSG00000253852 ENSG00000253917 ENSG00000253959 ENSG00000253981 ENSG00000254067 ENSG00000254119 ENSG00000254120 ENSG00000254192 ENSG00000254233 ENSG00000254286 ENSG00000254314 ENSG00000254320 ENSG00000254536 ENSG00000254610
ENSG00000254633 ENSG00000254680 ENSG00000254687 ENSG00000254692 ENSG00000254699 ENSG00000254732 ENSG00000254762 ENSG00000254791 ENSG00000254829 ENSG00000254979 ENSG00000255057 ENSG00000255059 ENSG00000255073 ENSG00000255122 ENSG00000255139 ENSG00000255144 ENSG00000255198 ENSG00000255220 ENSG00000255234 ENSG00000255236 ENSG00000255292 ENSG00000255342 ENSG00000255432 ENSG00000255439 ENSG00000255471
ENSG00000255507 ENSG00000255508 ENSG00000255513 ENSG00000255517 ENSG00000255518 ENSG00000255568 ENSG00000255663 ENSG00000255679 ENSG00000255730 ENSG00000255760 ENSG00000255835 ENSG00000255883 ENSG00000255899 ENSG00000255966 ENSG00000255968 ENSG00000256028 ENSG00000256030 ENSG00000256073 ENSG00000256100 ENSG00000256128 ENSG00000256171 ENSG00000256206 ENSG00000256377 ENSG00000256407 ENSG00000256464
ENSG00000256482 ENSG00000256514 ENSG00000256566 ENSG00000256591 ENSG00000256594 ENSG00000256646 ENSG00000256663 ENSG00000256737 ENSG00000256803 ENSG00000256861 ENSG00000256950 ENSG00000256966 ENSG00000257052 ENSG00000257135 ENSG00000257198 ENSG00000257221 ENSG00000257303 ENSG00000257327 ENSG00000257341 ENSG00000257345 ENSG00000257433 ENSG00000257477 ENSG00000257539 ENSG00000257643 ENSG00000257830
ENSG00000257839 ENSG00000257878 ENSG00000257921 ENSG00000258017 ENSG00000258051 ENSG00000258082 ENSG00000258101 ENSG00000258311 ENSG00000258411 ENSG00000258417 ENSG00000258457 ENSG00000258465 ENSG00000258476 ENSG00000258531 ENSG00000258539 ENSG00000258620 ENSG00000258623 ENSG00000258633 ENSG00000258653 ENSG00000258658 ENSG00000258677 ENSG00000258728 ENSG00000258741 ENSG00000258881 ENSG00000258982
ENSG00000259003 ENSG00000259053 ENSG00000259080 ENSG00000259130 ENSG00000259132 ENSG00000259164 ENSG00000259171 ENSG00000259196 ENSG00000259215 ENSG00000259242 ENSG00000259251 ENSG00000259265 ENSG00000259273 ENSG00000259316 ENSG00000259347 ENSG00000259349 ENSG00000259350 ENSG00000259354 ENSG00000259363 ENSG00000259372 ENSG00000259404 ENSG00000259433 ENSG00000259459 ENSG00000259466 ENSG00000259467
ENSG00000259500 ENSG00000259522 ENSG00000259545 ENSG00000259595 ENSG00000259641 ENSG00000259657 ENSG00000259709 ENSG00000259712 ENSG00000259717 ENSG00000259753 ENSG00000259784 ENSG00000259826 ENSG00000259827 ENSG00000259856 ENSG00000259867 ENSG00000259899 ENSG00000259924 ENSG00000259943 ENSG00000259953 ENSG00000260000 ENSG00000260005 ENSG00000260007 ENSG00000260018 ENSG00000260081 ENSG00000260093
ENSG00000260101 ENSG00000260103 ENSG00000260156 ENSG00000260170 ENSG00000260213 ENSG00000260219 ENSG00000260233 ENSG00000260249 ENSG00000260274 ENSG00000260342 ENSG00000260404 ENSG00000260430 ENSG00000260455 ENSG00000260475 ENSG00000260479 ENSG00000260483 ENSG00000260498 ENSG00000260519 ENSG00000260572 ENSG00000260608 ENSG00000260641 ENSG00000260657 ENSG00000260669 ENSG00000260678 ENSG00000260729
ENSG00000260764 ENSG00000260774 ENSG00000260778 ENSG00000260861 ENSG00000260927 ENSG00000261029 ENSG00000261045 ENSG00000261067 ENSG00000261071 ENSG00000261092 ENSG00000261202 ENSG00000261215 ENSG00000261220 ENSG00000261242 ENSG00000261416 ENSG00000261423 ENSG00000261424 ENSG00000261427 ENSG00000261431 ENSG00000261459 ENSG00000261485 ENSG00000261553 ENSG00000261575 ENSG00000261606 ENSG00000261635
ENSG00000261717 ENSG00000261793 ENSG00000261832 ENSG00000261884 ENSG00000262001 ENSG00000262031 ENSG00000262099 ENSG00000262304 ENSG00000262481 ENSG00000262560 ENSG00000262651 ENSG00000262660 ENSG00000262879 ENSG00000262962 ENSG00000263020 ENSG00000263212 ENSG00000263293 ENSG00000263307 ENSG00000263369 ENSG00000263370 ENSG00000263585 ENSG00000263648 ENSG00000263709 ENSG00000263809 ENSG00000263884
ENSG00000263917 ENSG00000264031 ENSG00000264057 ENSG00000264116 ENSG00000264176 ENSG00000264187 ENSG00000264300 ENSG00000264538 ENSG00000264772 ENSG00000264920 ENSG00000265008 ENSG00000265028 ENSG00000265342 ENSG00000266256 ENSG00000266824 ENSG00000266891 ENSG00000266904 ENSG00000266913 ENSG00000266933 ENSG00000266955 ENSG00000267001 ENSG00000267002 ENSG00000267059 ENSG00000267120 ENSG00000267121
ENSG00000267140 ENSG00000267142 ENSG00000267174 ENSG00000267239 ENSG00000267261 ENSG00000267268 ENSG00000267278 ENSG00000267280 ENSG00000267282 ENSG00000267314 ENSG00000267319 ENSG00000267321 ENSG00000267375 ENSG00000267385 ENSG00000267475 ENSG00000267477 ENSG00000267519 ENSG00000267561 ENSG00000267581 ENSG00000267583 ENSG00000267647 ENSG00000267656 ENSG00000267699 ENSG00000267740 ENSG00000267751
ENSG00000267764 ENSG00000267778 ENSG00000267852 ENSG00000267858 ENSG00000267952 ENSG00000267986 ENSG00000268107 ENSG00000268133 ENSG00000268173 ENSG00000268230 ENSG00000268267 ENSG00000268400 ENSG00000268643 ENSG00000268744 ENSG00000268750 ENSG00000268784 ENSG00000268790 ENSG00000268858 ENSG00000268870 ENSG00000268889 ENSG00000268997 ENSG00000269026 ENSG00000269038 ENSG00000269188 ENSG00000269243
ENSG00000269307 ENSG00000269388 ENSG00000269476 ENSG00000269514 ENSG00000269516 ENSG00000269533 ENSG00000269580 ENSG00000269811 ENSG00000269859 ENSG00000269921 ENSG00000269961 ENSG00000270024 ENSG00000270136 ENSG00000270177 ENSG00000270257 ENSG00000270258 ENSG00000270318 ENSG00000270344 ENSG00000270494 ENSG00000270532 ENSG00000270591 ENSG00000270673 ENSG00000270711 ENSG00000270729 ENSG00000270761
ENSG00000270798 ENSG00000270850 ENSG00000270861 ENSG00000270954 ENSG00000271002 ENSG00000271018 ENSG00000271040 ENSG00000271072 ENSG00000271099 ENSG00000271343 ENSG00000271357 ENSG00000271361 ENSG00000271380 ENSG00000271443 ENSG00000271511 ENSG00000271538 ENSG00000271698 ENSG00000271741 ENSG00000271849 ENSG00000271853 ENSG00000271855 ENSG00000271857 ENSG00000271888 ENSG00000271894 ENSG00000271918
ENSG00000271949 ENSG00000271991 ENSG00000272081 ENSG00000272086 ENSG00000272104 ENSG00000272146 ENSG00000272162 ENSG00000272192 ENSG00000272205 ENSG00000272269 ENSG00000272273 ENSG00000272277 ENSG00000272410 ENSG00000272502 ENSG00000272524 ENSG00000272556 ENSG00000272617 ENSG00000272645 ENSG00000272657 ENSG00000272663 ENSG00000272677 ENSG00000272679 ENSG00000272721 ENSG00000272741 ENSG00000272752
ENSG00000272762 ENSG00000272772 ENSG00000272822 ENSG00000272865 ENSG00000272888 ENSG00000272894 ENSG00000272896 ENSG00000272916 ENSG00000272931 ENSG00000272933 ENSG00000272967 ENSG00000272980 ENSG00000273004 ENSG00000273015 ENSG00000273129 ENSG00000273154 ENSG00000273155 ENSG00000273179 ENSG00000273184 ENSG00000273189 ENSG00000273249 ENSG00000273257 ENSG00000273269 ENSG00000273345 ENSG00000273536
ENSG00000273586 ENSG00000273628 ENSG00000273654 ENSG00000273674 ENSG00000273712 ENSG00000273724 ENSG00000273812 ENSG00000273851 ENSG00000273885 ENSG00000273998 ENSG00000274154 ENSG00000274259 ENSG00000274322 ENSG00000274381 ENSG00000274430 ENSG00000274520 ENSG00000274717 ENSG00000274760 ENSG00000274823 ENSG00000274874 ENSG00000274915 ENSG00000275198 ENSG00000275294 ENSG00000275419 ENSG00000275613
ENSG00000275784 ENSG00000275787 ENSG00000276057 ENSG00000276089 ENSG00000276116 ENSG00000276470 ENSG00000276664 ENSG00000276784 ENSG00000276805 ENSG00000276991 ENSG00000277108 ENSG00000277460 ENSG00000277496 ENSG00000277513 ENSG00000277602 ENSG00000277718 ENSG00000277757 ENSG00000277782 ENSG00000278013 ENSG00000278020 ENSG00000278041 ENSG00000278077 ENSG00000278144 ENSG00000278275 ENSG00000278778
ENSG00000278895 ENSG00000278952 ENSG00000278953 ENSG00000278962 ENSG00000278963 ENSG00000278966 ENSG00000279005 ENSG00000279014 ENSG00000279021 ENSG00000279033 ENSG00000279041 ENSG00000279048 ENSG00000279083 ENSG00000279084 ENSG00000279086 ENSG00000279114 ENSG00000279119 ENSG00000279126 ENSG00000279152 ENSG00000279164 ENSG00000279165 ENSG00000279174 ENSG00000279227 ENSG00000279229 ENSG00000279257
ENSG00000279259 ENSG00000279268 ENSG00000279289 ENSG00000279320 ENSG00000279322 ENSG00000279329 ENSG00000279348 ENSG00000279368 ENSG00000279394 ENSG00000279396 ENSG00000279407 ENSG00000279409 ENSG00000279422 ENSG00000279430 ENSG00000279431 ENSG00000279459 ENSG00000279489 ENSG00000279491 ENSG00000279504 ENSG00000279520 ENSG00000279533 ENSG00000279539 ENSG00000279565 ENSG00000279573 ENSG00000279601
ENSG00000279613 ENSG00000279642 ENSG00000279673 ENSG00000279689 ENSG00000279691 ENSG00000279693 ENSG00000279699 ENSG00000279713 ENSG00000279719 ENSG00000279744 ENSG00000279746 ENSG00000279753 ENSG00000279777 ENSG00000279799 ENSG00000279803 ENSG00000279821 ENSG00000279834 ENSG00000279840 ENSG00000279901 ENSG00000279982 ENSG00000280020 ENSG00000280024 ENSG00000280035 ENSG00000280104 ENSG00000280127
ENSG00000280129 ENSG00000280153 ENSG00000280161 ENSG00000280167 ENSG00000280187 ENSG00000280194 ENSG00000280215 ENSG00000280221 ENSG00000280233 ENSG00000280242 ENSG00000280247 ENSG00000280265 ENSG00000280303 ENSG00000280304 ENSG00000280308 ENSG00000280331 ENSG00000280367 ENSG00000280375 ENSG00000280426 ENSG00000280432 ENSG00000280440 ENSG00000280571 ENSG00000280671 ENSG00000280734 ENSG00000280778
ENSG00000280852 ENSG00000280890 ENSG00000280987 ENSG00000281162 ENSG00000281527 ENSG00000281655 ENSG00000281760 ENSG00000281825 ENSG00000281938 ENSG00000282024 ENSG00000282682 ENSG00000282718 ENSG00000282827 ENSG00000282836 ENSG00000282907 ENSG00000282988 ENSG00000282996 ENSG00000283023 ENSG00000283138 ENSG00000283143 ENSG00000283155 ENSG00000283179 ENSG00000283189 ENSG00000283208 ENSG00000283234
ENSG00000283299 ENSG00000283342 ENSG00000283411 ENSG00000283422 ENSG00000283549 ENSG00000283563 ENSG00000283577 ENSG00000283587 ENSG00000283620 ENSG00000283623 ENSG00000283627 ENSG00000283635 ENTPD1-AS1 ENTPD3-AS1 ENTPD5 ENTPD6 ENTPD8 ENTREP2 ENY2 EOGT EOLA1 EOLA1-DT EOLA2 EOLA2-DT EP300
EP400 EP400P1 EPAS1 EPB41 EPB41L1 EPB41L3 EPB41L4A EPB42 EPC2 EPCIP-AS1 EPDR1 EPG5 EPHA1 EPHA1-AS1 EPHA10 EPHA2 EPHA3 EPHB1 EPHB2 EPHB4 EPHB6 EPHX1 EPM2A-DT EPM2AIP1 EPN2
EPN2-AS1 EPOR EPRS1 EPS15 EPS15-AS1 EPS15L1 EPS8 EPS8L2 EPSTI1 ERBB3 ERBIN ERCC1 ERCC2 ERCC4 ERCC5 ERCC6 ERCC6L ERCC6L2 ERCC6L2-AS1 ERF ERG28 ERGIC2 ERI1 ERI2 ERI3
ERICH6 ERICH6-AS1 ERLEC1 ERLIN1 ERLIN2 ERLN ERMAP ERN1 ERO1B ERP29 ERP44 ERVE-5 ERVK3-1 ESAM ESAM-AS1 ESCO1 ESCO2 ESD ESPL1 ESPN ESRP2 ESRRA ESS2 ESYT1 ETAA1
ETF1 ETFA ETFB ETFBKMT ETFDH ETNPPL ETS1 ETS2 ETV1 ETV2 ETV3 ETV4 ETV5 ETV6 EVA1A-AS EVA1C EVI2A EVI5L EVL EVPL EVPLL EWSR1 EXD1 EXD3 EXO1
EXOC2 EXOC3L1 EXOC3L2 EXOC3L4 EXOC5 EXOC6 EXOC6B EXOC8 EXOG EXOSC1 EXOSC10 EXOSC3 EXOSC4 EXOSC5 EXOSC6 EXOSC9 EXPH5 EXTL1 EXTL2 EXTL3 EYA3 EYS EZH1 EZR-AS1 F2RL3
F8 FAAP20 FAAP24 FABP5P3 FABP5P5 FADD FADS1 FADS3 FADS6 FAF1 FAF2 FAH FAHD1 FAHD2A FALEC FAM107B FAM110A FAM110B FAM111A FAM111A-DT FAM117A FAM117B FAM120AOS FAM120B FAM124B
FAM133B FAM135A FAM138E FAM13A FAM151B FAM151B-DT FAM156A FAM161A FAM162B FAM168A FAM174A FAM174C FAM178B FAM185A FAM187A FAM193A FAM197Y1 FAM199X FAM204A FAM20B FAM20C FAM216A FAM217B FAM219A FAM219B
FAM220A FAM222A FAM222A-AS1 FAM222B FAM227A FAM227B FAM228B FAM229A FAM229B FAM234A FAM234B FAM239A FAM32A FAM3A FAM3C FAM3D FAM43A FAM43B FAM47E FAM47E-STBD1 FAM76A FAM76B FAM78A FAM86C1P FAM86C2P
FAM86DP FAM86EP FAM86FP FAM86GP FAM86HP FAM86JP FAM86KP FAM86MP FAM89B FAM8A1 FAM91A1 FAN1 FANCA FANCB FANCD2 FANCE FANCI FANCM FAR1 FARP2 FARS2 FARSA FASN FASTK FASTKD1
FASTKD2 FASTKD5 FAT2 FAU FAXDC2 FBF1 FBL FBLIM1 FBLN1 FBLN2 FBN1 FBP1 FBRS FBRSL1 FBXL12 FBXL13 FBXL14 FBXL16 FBXL17 FBXL18 FBXL19 FBXL19-AS1 FBXL5 FBXL6 FBXL9P
FBXO11 FBXO15 FBXO16 FBXO22 FBXO24 FBXO25 FBXO28 FBXO3 FBXO31 FBXO33 FBXO34 FBXO34-AS1 FBXO4 FBXO41 FBXO42 FBXO45 FBXO46 FBXO47 FBXO48 FBXO5 FBXO6 FBXO7 FBXO9 FBXW11 FBXW5
FBXW7 FBXW8 FBXW9 FCAR FCER1A FCER1G FCER2 FCGR2A FCGRT FCHO1 FCHO2 FCHSD2 FCMR FCN1 FCRL6 FCRLA FCRLB FDFT1 FDPS FDX2 FDXACB1 FDXR FECH FEM1A FEM1B
FER FER1L4 FERMT3 FERRY3 FES FEV FFAR2 FGD2 FGD4 FGD5-AS1 FGF18 FGF22 FGF6 FGFBP2 FGFR1 FGFR4 FGFRL1 FGGY FGL1 FGR FH FHAD1 FHIP1B FHIP2A FHIT
FHL1P1 FHL2 FHL3 FHOD1 FIBP FICD FIG4 FIS1 FITM2 FIZ1 FKBP10 FKBP14 FKBP15 FKBP1A FKBP2 FKBP3 FKBP4 FKBP7 FKBP8 FKBPL FKRP FKTN FKTN-AS1 FLAD1 FLCN
FLJ30679 FLJ38576 FLJ40288 FLNB-AS1 FLNC-AS1 FLOT1 FLOT2 FLT3LG FLVCR1 FLVCR1-DT FLVCR2 FLYWCH1 FLYWCH2 FMC1 FMC1-LUC7L2 FMNL1 FMO5 FN1 FNBP1 FNBP1L FNBP4 FNDC11 FNDC3A FNDC3B FNIP2
FNTA FNTB FO704657.1 FOCAD-AS1 FOLR1 FOLR3 FOS FOSB FOSL1 FOSL2 FOSL2-AS1 FOXA1 FOXA3 FOXD1 FOXJ2 FOXK1 FOXK2 FOXM1 FOXN2 FOXN3 FOXO3 FOXO4 FOXP1 FOXP2 FOXP4
FOXP4-AS1 FOXRED1 FPGS FPR1 FPR2 FPR3 FRA10AC1 FRAT1 FRAT2 FRG1 FRG1HP FRMD3 FRMD4A FRMD4B FRMD6 FRMD6-AS1 FRS3 FRY FRYL FSCN3 FSD1L FSIP1 FSIP2 FST FSTL3
FTCD FTH1 FTL FTSJ1 FTSJ3 FUBP1 FUBP3 FUCA1 FUNDC1 FUNDC2 FUS FUT1 FUT7 FUT8 FUZ FXN FXNP2 FXYD2 FXYD6 FYCO1 FYN FYTTD1 FZD2 FZD5 FZD9
FZR1 G0S2 G2E3 G3BP1 G3BP2 G6PC3 GAA GAB1 GAB3 GABARAP GABBR2 GABPB1 GAD1 GADD45A GADD45B GADD45G GADD45GIP1 GAK GAL3ST4 GALC GALE GALK1 GALK2 GALNS GALNT10
GALNT11 GALNT12 GALNT14 GALNT3 GALNT4 GALNT7 GALNT7-DT GALNT8 GALNTL5 GALNTL6 GALP GALT GAN GANAB GANC GAPDH GAPT GAPVD1 GAR1 GAR1-DT GAREM2 GARNL3 GARS1 GARS1P1 GART
GAS2L1 GAS5 GAS7 GASK1A GATA1 GATA3 GATA3-AS1 GATA6 GATA6-AS1 GATAD2A GATAD2B GATB GATC GATM GBA1 GBA1LP GBE1 GBF1 GBGT1 GCA GCC1 GCC2 GCDH GCFC2 GCGR
GCK GCLC GCLM GCN1 GCNT1 GCSAM GCSAML GCSH GDAP1 GDF11 GDF15 GDF2 GDF5 GDF9 GDI2 GDPD1 GDPD5 GDPGP1 GEMIN2 GEMIN4 GEMIN6 GEMIN8 GET1 GET3 GET4
GFAP GFI1 GFI1B GFM1 GFOD2 GFOD3P GFPT1 GFRA3 GFUS GGA1 GGA3 GGCX GGH GGNBP2 GGPS1 GGT7 GH1 GHRL GID4 GID8 GIGYF2 GIHCG GIMAP3P GIN1 GINM1
GINS1 GINS3 GINS4 GIPC1 GIPC2 GIPR GIT1 GIT2 GJC3 GJD4 GK5 GLA GLB1 GLB1L2 GLCCI1 GLCE GLE1 GLG1 GLI1 GLI3 GLIPR1 GLMN GLO1 GLOD4 GLRX
GLRX2 GLRX5 GLT8D1 GLT8D2 GLUD1 GLUD1P3 GLUL GLYCTK GLYR1 GM2A GMCL1 GMDS GMEB1 GMEB2 GMFB GMFG GMNN GMPPA GMPPB GMPR GMPS GNA12 GNA13 GNA15 GNA15-DT
GNAI2 GNAI3 GNAQ GNAS GNB1 GNB1-DT GNB1L GNB2 GNB3 GNB5 GNE GNG10 GNG2 GNG3 GNG7 GNGT1 GNGT2 GNL1 GNPDA2 GNPTG GNRHR2 GNS GOLGA1 GOLGA2 GOLGA5
GOLGA6L2 GOLGA7 GOLGA8B GOLGB1 GOLIM4 GOLM2 GOLPH3 GOLPH3L GON4L GON7 GOPC GORAB-AS1 GORASP1 GOSR1 GOT1 GOT1-DT GOT2 GP6 GPAA1 GPALPP1 GPAM GPANK1 GPAT3 GPAT4 GPATCH11
GPATCH2 GPATCH3 GPATCH8 GPBP1L1 GPCPD1 GPD1L GPD2 GPHN GPHRA GPHRB GPI GPKOW GPM6A GPN1 GPN3 GPNMB GPR107 GPR108 GPR132 GPR137 GPR137C GPR141 GPR146 GPR155 GPR160
GPR171 GPR183 GPR199P GPR34 GPR35 GPR65 GPR68 GPR84 GPRC5C GPRC5D-AS1 GPRIN2 GPSM3 GPT2 GPX1 GPX4 GRAMD1A GRAMD1B GRAMD1C GRAMD2B GRAMD4 GRAP2 GRB2 GRHL1 GRHL3 GRHPR
GRIK1-AS3 GRIP1 GRIPAP1 GRK1 GRK2 GRK4 GRK5-AS1 GRK6 GRM1 GRM2 GRM4 GRN GRPEL1 GRPEL2 GRSF1 GRWD1 GSAP GSDMB GSDMD GSDME GSE1 GSK3A GSK3B GSK3B-DT GSN
GSN-AS1 GSPT1 GSR GSS GSTA1 GSTA4 GSTCD GSTM3 GSTM4 GSTO1 GSTO2 GSTP1 GSTZ1 GTF2A1 GTF2A1-AS1 GTF2A2 GTF2E1 GTF2E2 GTF2F1 GTF2F2 GTF2H1 GTF2H3 GTF2H4 GTF2I GTF2IP12
GTF2IP4 GTF2IRD1P1 GTF3A GTF3C1 GTF3C3 GTF3C5 GTF3C6 GTPBP1 GTPBP2 GTPBP3 GTPBP4 GTPBP6 GTPBP8 GTSF1 GUCD1 GUCY2D GUK1 GULP1 GUSB GUSBP5 GVINP1 GVINP2 GVQW3 GXYLT1 GXYLT1P5
GXYLT2 GYG1 GYPA GYPB GYPC GYPE GYS1 GZF1 H1-4 H1-9P H2AC11 H2AC17 H2AC21 H2AC6 H2AC7 H2AX H2AZ2 H2AZ2-DT H2BC11 H2BC17 H2BC20P H2BC4 H2BC6 H2BC7 H3-3B
H3C10 H3C12 H3P1 H3P11 H4C1 H4C2 H4C4 H4C8 H4C9 H6PD HAAO HABP4 HACD2 HACD3 HACE1 HACL1 HACL2 HADH HAGH HAL HAMP HAPLN2 HAPSTR1 HAR1B HAT1
HAUS1 HAUS3 HAUS4 HAUS5 HAUS5-DT HAUS6 HAUS8 HAVCR2 HBD HBEGF HBM HBP1 HBS1L HBZ HCCS HCCS-DT HCFC1 HCFC1-AS1 HCFC1R1 HCFC2 HCG18 HCG20 HCG25 HCG27 HCK
